Organism: Homo sapiens
Source: Human Phenotype Ontology gene annotations

Genes with this phenotype in their diseases (6):
- VRK1 (VRK serine/threonine kinase 1): pontocerebellar hypoplasia type 1A (OMIM:607596)
- SEPSECS (Sep (O-phosphoserine) tRNA:Sec (selenocysteine) tRNA synthase): Pontocerebellar hypoplasia type 2 (ORPHA:2524, very frequent)
- TSEN15 (tRNA splicing endonuclease subunit 15): Pontocerebellar hypoplasia type 2 (ORPHA:2524, very frequent)
- TSEN54 (tRNA splicing endonuclease subunit 54): Pontocerebellar hypoplasia type 2 (ORPHA:2524, very frequent)
- TSEN2 (tRNA splicing endonuclease subunit 2): Pontocerebellar hypoplasia type 2 (ORPHA:2524, very frequent)
- TSEN34 (tRNA splicing endonuclease subunit 34): Pontocerebellar hypoplasia type 2 (ORPHA:2524, very frequent)

Phenotype: Hypoplasia of the ventral pons
Underdevelopment of the ventral portion of the pons.
Identifier: HP:0006850
Synonyms: Underdeveloped ventral pons
Parent terms: is a Hypoplasia of the pons
